Organism: Homo sapiens
Source: Rat Genome Database disease ontology annotations
Evidence codes: EXP inferred from experiment; IAGP association of genotype and phenotype

Genes annotated directly (1):
- B2M (beta-2-microglobulin): EXP from CTD; IAGP from OMIM; IAGP from ClinVar PMID:16199547; 4 more

Disease: immunodeficiency 43
A primary immunodeficiency disease characterized by recurrent infections, reduced serum concentrations of immunoglobulin G and albumin due to rapid degradation of these proteins, abnormal renal or liver function, and excessive gastrointestinal protein that has material basis in homozygous or compound heterozygous mutation in B2M on chromosome 15q21.1.
Identifier: DOID:0111981
Synonyms: B2M deficiency; BETA-2-MICROGLOBULIN DEFICIENCY; hypercatabolic hypoproteinemia; IMD43
Parent terms: is a autosomal recessive disease; is a primary immunodeficiency disease; is a inherited metabolic disorder
